Organism: Homo sapiens
Source: ChEA3 tissue library, muscle
Content: genes co-expressed with the factor in samples of this tissue

Co-expressed genes (300):
RPN2, PLPP6, KIF3B, RAB8A, GPX8, RAB34, DUSP14, CDK5, RAB1A, RAI14, TBL2, FAM32A, PGBD1, CDK20, ELOVL4, STK16, UNC45A, TSPAN5, DOLK, DZIP1L, ZDHHC16, IKBKE, CCDC78, SLC39A7, IFT57,
SLC17A5, SPRING1, ARF3, VPS35, COPB2, CNPY3, CBX4, GORAB, SMIM15, TMEM234, ULBP3, MAP9, KCTD17, PHTF1, TAX1BP3, GLB1, LDAH, CLTA, ARMC9, RIMOC1, STX2, C8orf88, CPLANE2, CLPTM1L, PNMA1,
ARMCX2, GM2A, ARCN1, MANF, SMS, FUBP3, REEP3, RCN1, KIF7, ZNF622, TOR1B, NAT14, LUZP1, ZNF8-ERVK3-1, NECAP2, ABHD12, RAP1GDS1, NRSN2, TM9SF1, RBM15B, PIGO, B3GNT2, CHST11, SPTLC1, DNAJB11,
AP2M1, APTX, TNFRSF10B, MAN1B1, SLC25A24, TM2D2, PTPRA, SUSD1, YWHAQ, MFSD12, POFUT1, FUCA2, SLC35A2, ACTR8, KIF3C, WHR1, CBX8, SPATA2L, COPA, PRXL2B, NMT1, B3GALT6, PLXNB2, AEN, ZNF837,
COPB1, UGDH, PTTG1IP, SEC61A1, EXOC2, SRPRB, MAGED4B, LPIN2, CCDC137, ZNF324, TOR1A, VPS33B, OSTF1, TP53I3, POP1, SS18, TCEAL3, APMAP, GOLPH3, DEGS1, PGAM1, DNAAF11, TMEM198, MTCH1, MXRA7,
MINPP1, DDOST, SLC61A1, DNAI3, SPIN2B, STT3A, CDC42, SPCS3, BAX, LMAN2, FZD6, TCTN3, XXYLT1, FBXW8, BRSK1, RUSF1, KIAA0753, SPATA31H1, RP11-686D22.7, CCDC102A, SND1, P3H4, TTLL1, PAPSS1, CLBA1,
TSEN34, LAMB1, PIGM, PI4K2A, RHEBP2, DHDDS, SSB, CTSZ, DPY19L1, IFT140, EDEM2, RAB28, SV2A, ZNF281, CFL1, GTF2E2, SCRN1, HTR7P1, NCS1, COPG1, CKAP4, SARAF, YIPF2, CHPF, M6PR,
TRPC1, TLCD5, GLB1L, NMRAL1, SDCBP, DNAJC25, PHF23, IGF2BP2, NUDT18, GPSM1, RAB5C, SMOX, AP3B1, LEMD2, ALG1, CHPF2, TLCD3A, MGAT5, SAP30, BRD3OS, B9D2, KRT8P33, ALG2, PTPRK, SF3B4,
TMEM181, SYDE1, SLC25A32, ADAM10, SPIN1, DCTD, WDR1, SLC38A10, GLT8D1, SLC52A2, RER1, NSMF, UNC119, MAGED1, UBE2Z, STK39, RHBDL1, CALR, MAPRE1, RNF215, GNA12, FBXW9, RDH11, ARFIP2, APLP2,
SH3BP4, SLC9B2, LRRC8A, MTPN, SACM1L, EXT1, XPNPEP1, PDIA3, AC098614.2, PLD3, VAV2, FBXL19, BBS7, PROS1, STARD3NL, TOP6BL, PYGB, HS2ST1, SLC29A3, FRMD8, RP11-501C14.7, ADNP2, ABHD17C, DOK1, ARPC4,
EXTL2, AATF, NCDN, HAGHL, MFSD1, PLXNA3, NIPSNAP1, NPTN, ALDH18A1, ZDHHC13, TUSC3, ATRN, PDCD6, VANGL1, SLC71A2, CERS2, EFNA4, SURF4, TMEM248, TLCD1, ATP6V1C1, ALG8, TRIM27, TRIM11, TM9SF4,
ARPC1A, CYTH2, RP11-561B11.2, KCNJ5-AS1, PTGR1, RPN1, NECTIN3, CAPN2, DNAJC14, TMEM50A, PSD3, SEPTIN7, TARS1, APC2, TM9SF2, ARHGEF10, CORO1B, TMEM183A, FBXO41, KIRREL1, NSMCE3, SHC1, NUDT11, NPM1, LTBP1

Transcription factor: ZNF497 (zinc finger protein 497)
